Set: GOBP_ADRENOMEDULLIN_RECEPTOR_SIGNALING_PATHWAY
Species: Homo sapiens
Database: MSigDB 2026.2.Hs, GO biological process
Description: adrenomedullin receptor signaling pathway
Exact source: GO:1990410

Members (6):
RAMP2 ADM2 ADM ADM5 RAMP3 CALCRL
